Transcription factor: FOXE3 (forkhead box E3)
Species: Homo sapiens
Database: ChEA3, ARCHS4 co-expression library
Content: the 300 genes whose expression follows the factor's most closely across public RNA-seq samples

Co-expressed genes (300):
HSPA1A, HSPA1B, CDC25A, PLS3, CSNK1E, MDC1, HOXD10, SSRP1, RNF40, TSSK5P, PARP1, SRRT, U2AF2, PRPF19, HOXD13, IRS4, NCAPG2, SERBP1, RPRD1A, KIF7, SMC1A, KPNB1, RPL8, CHTF18, NOP14,
CDC6, TICRR, CENPU, PRPS1, TCOF1, SF3A1, NT5C3B, RANGAP1, CCT7, DHFR, TAF15, ILF3, XRCC6, RPL36A, ZNF503, ZNF768, NUP205, AMOT, VARS2, HSP90AB1, EEF2, MCM10, MCM3, RPL4, SNRNP200,
PSMD3, RPL23AP42, GLO1, ZWINT, ACIN1, FKBP4, PRRC2A, CHAF1A, PWP2, ZNF24, SRCAP, DDX21, NCAPH, NSUN2, RAD54L, LOC102724560, SUPT6H, SETD1A, HOXD11, BRD2, HNRNPC, ICMT, FANCI, LMNB2, CCT3,
NOC2L, GPATCH4, IPO4, SMG5, TOMM20, POLE, KDM5C, DIS3, EIF3A, MTHFD1, HNRNPAB, PKN3, FUS, RRP1B, STIP1, SNRPB, TRIP13, ATF4, KHDC4, RAC3, NUP133, PABPC4L, NONO, EXO1, ZNF664,
FAM53C, FOXC1, DDX11, PHB1, NCAPD3, PES1, COPS3, FAM168B, LDHB, ATAD3A, SRSF1, SLFN11, KHSRP, SMARCB1, MRFAP1, FOXM1, RECQL4, PNN, ZNF598, NOLC1, SAE1, CCT4, EIF4G3, PIP5K1A, CDC7,
HNRNPA2B1, MTOR, ERH, ZNF282, HNRNPM, CTPS1, ST13, CSNK1D, ABCF1, PRC1, EIF3C, HOXB6, YBX1, MZT1, MAZ, ENSA, YWHAE, RBM26, DUS1L, CPSF7, MYBBP1A, LRRC59, GTF3C1, PRMT5, MBD3,
HNRNPU, PYGL, MED24, BUB1, HSPD1, LAS1L, MCM7, RBM3, CMTR1, RCC1, PPP5C, TRIM28, BMS1, TONSL, CCHCR1, LUC7L2, SNRNP70, ETF1, TAOK2, MRPL12, UBA1, DDB1, MYBL2, PRPF8, PHB2,
NOP2, UBE2M, HNRNPL, FAM199X, WDR5, BCOR, ACLY, ESPL1, DVL2, DDX42, WBP11, HSP90AA1, PDCD11, CNOT3, NEURL4, HNRNPA3, MFN2, TRAP1, RPS4X, EIF5A, FUBP3, MCM4, BYSL, HOXB9, DHX30,
KAT2A, UBE3C, ZNF512B, SENP3, PPP1R8, C1QBP, BOP1, NOM1, RFC1, RPS10, XPO5, EFTUD2, WDR77, FTSJ3, IPO7, RPS17, NPM1, CDCA5, PA2G4, NBR1, ZNF777, AHSA1, POLDIP2, OBI1, HIRA,
NEMP1, CDK16, CCDC86, NME2, ABCE1, SPAG5, HDAC1, CPSF1, MED1, ANAPC1, TCERG1, SUPT16H, RANBP1, STARD7, GNL2, RRP7A, DDX12P, MAGOH, DHX37, CCDC47, BLTP2, BLM, SAFB, SF3B2, UBQLN4,
DHX9, NPM3, USP5, IQGAP3, HSPA9, CHERP, HNRNPD, SRP68, ALKBH5, SMARCC1, CAD, ANP32A, PBX2, RBM17, DAZAP1, DDX39B, EIF3D, RFC5, SCRIB, RBBP7, NLE1, ENTR1, TFAM, NCAPD2, IMPDH2,
ABCF2, UBA2, SPDL1, RPL22, TACC3, HDAC3, GOLGA2P7, DNAJC11, SMAD6, LLGL1, FANCA, NACA, GBF1, SF3B3, APH1A, EIF4H, NOP9, POLG, HMGXB3, SFPQ, TFDP1, CIZ1, DHX40, KHDRBS1, ALYREF
